# KP-1N

Organism: Homo sapiens
Source: Enrichr library DepMap CRISPR GeneDependency CellLines 2023
Set type: genes whose CRISPR knockout reduces the fitness of a cancer cell line
Resource: https://depmap.org/

Genes (539):
MRPL1, VDAC3, AARS2, CCDC137, RPL13A, MRPS30, ZNF428, C1QBP, DET1, KRT8, C5orf15, LARS2, GON4L, RETREG3, PITRM1, EIF1AY, ICE2, SLC2A1, ATP5PO, KRTAP21-1, CDS2, UBIAD1, SPAG5, KAT2A, COX5B,
SPRING1, BRCA2, SLC7A5, UBE2Z, RPL6, RELA, MSL1, TMEM11, PSMB11, METTL17, COG7, HSD17B12, EMC4, TRMT61A, AHCYL1, GFM1, SEC62, PPIH, CEP55, LCE2C, IGLON5, CAPRIN2, FLII, CEP131, YJEFN3,
GART, WDR45, SLC3A2, EEF1A1, RETSAT, IST1, LYSMD1, RAB25, PPEF2, SNRPD3, NIPBL, YES1, CHCHD3, C18ORF21, ST3GAL1, PXN, TCEAL7, MRPL2, GMNN, LGALS9, LEMD2, H3-4, LCE1F, COX6C, KRTAP5-1,
BRD2, AK1, IMPDH2, RANBP1, STEEP1, STK11, YPEL1, FUBP1, ARF1, PARL, UQCRB, PRDM10, AKIRIN1, KIF14, RRP36, PARN, TMEM242, CLPX, VTA1, TXNRD1, DOK1, MYO9B, SRRM2, LYRM2, PSPC1,
CFDP1, MRPS6, PTK2, AP3M1, THRAP3, TAF1D, ST6GALNAC6, MEN1, MRPL16, AQP7, SERINC4, MED7, GPC2, GSDMA, TUBD1, TXNDC9, OLFML3, TSPAN31, TDG, NUDT17, MED10, GZMH, NUP42, BRCA1, SPRR1B,
CAB39, RRAGC, CAND1, POLR1D, NUP35, MEAF6, PFKP, DOLPP1, RTRAF, DPY30, KDM5C, ITGAV, NFYA, ZZZ3, PPP4R1, KMT2D, MRPL14, MANF, VCL, COG5, PARS2, TAFAZZIN, TM9SF3, MTG1, PNISR,
UNC50, ATP23, VEZT, SMPD4, RPS2, FOSL1, ENDOG, MRPS25, C12orf71, NSMCE2, NSUN4, FANCC, TMEM97, GLRX5, KRT12, TKT, MYBL1, ZC3H13, SOX10, KIF18B, ZNF687, HSP90AB1, PEX13, SLC25A5, CHTOP,
SLC16A3, LTB4R, CHD8, RHOT1, ATF1, RAB43, TREM1, CISD2, KIFBP, BMAL2, BRD7, SLC39A10, IDH3A, IMMT, ATP5ME, HAX1, TOR2A, RPL21, ADAM11, ZNF658, COQ7, MBTPS2, PTBP1, MPPE1, MRPS35,
DLST, TOX4, PDCL3, MRPL28, SLC7A10, SLC7A1, FCGR1A, SMG1, BHLHE41, BCAR1, LCMT1, YPEL3, NCKAP1, RNASEK, NDUFA5, ADRM1, MRPL47, MYO1A, ZNRD2, ACSL3, KAT14, POLR1G, THOC6, IFI44L, BAP1,
CD276, C19orf25, CLPB, CSF3, ZKSCAN5, HK1, TIPARP, WNT1, NFRKB, CEMP1, ALG10, POLR3D, TMX2, INHBE, ESCO2, COG2, NDE1, PRDX3, HEMK2, ZNF486, MIB1, XYLT2, TCERG1, CMA1, SNRNP48,
EIF4H, DHH, PDS5A, SDF2, WDR73, EXOC2, SFTPB, SCAF4, GNAQ, BLTP2, MRPS7, NFKBIE, CASC3, SINHCAF, PRORP, LIN54, TAF13, ALX3, ILK, MIMS1, MRPS27, RPSA, DIS3L, NKAPD1, LMNA,
PDCD5, MRPL15, RPS10, UBE2S, PHF12, UBA6, DCAKD, HJV, TNPO1, CIMAP3, RPL35A, DOLK, GPI, ABHD15, MRPL54, YWHAZ, STARD7, KCTD7, ERGIC2, CITED4, BRAP, PRDX2, GGT1, HNRNPD, ZBTB39,
HNRNPA1, LARP4, MRPL9, U2AF1L4, TNS2, SLF2, DNLZ, TIPRL, RFC1, ARMC5, LSM14A, DOCK5, POLR3G, ZNF181, ZNF236, SLFNL1, CXXC1, DDA1, EIF5B, SCG5, CDK6, EMC9, TMEM50B, FANCM, CKAP2,
HIKESHI, CD2BP2, CKS2, PITPNM1, SSH1, DPH1, TROAP, ALG10B, SLC31A1, NUP188, TRIM46, RBIS, RPL7L1, MICOS10, ZNF730, C9orf78, MRPS17, LIN37, HEXIM1, DENND2C, TLCD1, METTL1, NDUFS1, COG4, OXSM,
TADA2A, EPHA3, RPL23A, EPS8L2, FAM50A, GGTLC1, EEF1AKMT3, XRCC4, HIGD1A, GML, BRMS1, THAP5, INTS14, TAF3, ZNHIT1, KPNA4, SREBF1, MRPL50, IPO5, ZFC3H1, LLPH, RNF40, ATXN10, CIT, ZNF143,
LENG1, INTS4, TLN1, RAD23A, RPL15, YEATS2, LARP1, ATP5MC2, KRAS, GGN, GAS2L2, MEX3A, XPO4, ZBTB7B, UBR5, FERMT2, ZNF285, TRUB2, TSPYL5, RESF1, SUMO2, TSPAN11, SZT2, XKR8, RHOA,
SMIM3, TNS3, COX6B1, MBTD1, VTI1B, RBM10, SLC38A2, NSMCE1, INTS15, RPRD1B, PLAC8, SVBP, NACA2, HK2, IFITM2, QRSL1, RSPH9, ZRANB2, WDR62, CLK2, ITGB5, TPRKB, TP53I13, MAPK1, GRAP,
SRD5A3, BNIP2, LRRC1, ENO1, WDR70, CDC42EP2, KPNA2, PEX6, PEF1, ZNF91, ELMOD3, KHDC4, FAR2, PTCD1, NDUFAF3, ZMYND8, USE1, BRAT1, LIAS, CTDNEP1, RGP1, POC1A, MRPL12, MUS81, C16orf86,
WAC, ZSWIM8, UQCC3, PQBP1, HUS1, SLC25A26, VPS4A, NPM1, NRBF2, PDCL, NME2, TARBP2, MBIP, WARS2, GATAD2A, LRRC37B, DEFB129, NEMF, MPRIP, ST6GALNAC4, WDR36, MRPL19, PUM1, STRIP1, DDN,
DUXA, REEP1, PGAP6, RRN3, C1D, TWF1, NUP58, ARL4D, FGFR1OP2, TUBE1, KIAA2013, ELMO2, C19orf67, COP1, VPS54, ANKS6, MAEA, PSENEN, ATP5MG, TMEM165, ALDOC, ZNF569, FBXO11, RPRD2, C3orf38,
SPACDR, DNAI7, CHTF8, PSME3, ISYNA1, MTHFD1, TIMM17A, COXFA4, RBM33, KDM8, AMY2A, DNAJC2, ACVR2A, LENG8, SSBP3, TEFM, PC, ASH2L, SFTPA1, TBC1D10B, PHF23, CWC25, NAA35, HNRNPA1L2, HOXC4,
RPIA, PPP6R3, NAA30, ZNF385A, CHST8, MLX, UFM1, PDP2, LMBR1L, RPL36A, CCDC43, CEND1, CCP110, ZNF382
